# formaldehyde dehydrogenase (NAD+) activity

Organism: Sus scrofa
Source: Gene Ontology annotations
Aspect: molecular function
Evidence codes: IEA electronic annotation; ISS sequence or structural similarity

Catalysis of the reaction: formaldehyde + H2O + NAD+ = formate + 2 H+ + NADH.

Genes annotated directly (2):
- ALDH2 (aldehyde dehydrogenase 2 family member): enables, IEA
- ALDH9A1 (aldehyde dehydrogenase 9 family member A1): enables, IEA; ISS

Identifier: GO:0018467
Synonyms: glutathione-independent formaldehyde dehydrogenase activity
Parent terms: is a aldehyde dehydrogenase (NAD+) activity
